Organism: Rattus norvegicus (genes given as human orthologs)
Source: Harmonizome dataset ChEA Transcription Factor Targets 2022
Set type: transcription factor
Association: target gene-transcription factor associations from low-throughput or high-throughput transcription factor functional studies
Measurement: association by data aggregation

Genes (2000):
EMG1, RHBDD1, SF3B5, COPZ1, MCM2, RAD51C, TATDN1, ACIN1, TRIM44, RAB11A, ZSWIM4, GTF3C2, UBXN4, FBXW2, EGR1, ZDHHC24, TMEM222, RAB10, CALM3, CSTF3, ZC3H6, CSE1L, VPS52, ADO, GEMIN6,
CDK2AP2, CSTF2T, CCNG2, ATF7, GOLPH3L, ALG14, MUL1, PELP1, DNAJB5, MAGOH, BAD, IPO11, NUFIP1, AKT1S1, ARHGEF9, HERPUD2, NIPBL, RASSF7, MED9, RNF121, SLC39A3, PSMB5, EDC3, MYH7B, FANCD2,
EEF2, XRN1, SLC25A11, MSRB3, PPP1R12B, ARRDC4, RNPS1, ARF4, NDEL1, PEG3, GATC, BTRC, MNT, MDH1B, THADA, ZDHHC4, ATP6V1C1, TCF4, ARAF, KLHL25, MTTP, EXOSC9, FRYL, INCENP, NIT1,
ETV5, PABPN1, TASP1, PIGM, CHCHD6, PPIA, EIF2S1, TPT1, SEC24C, LMX1B, PLAA, CDC34, NOLC1, CWC25, DERL3, B4GALNT4, SIPA1L2, JUP, ZFAT, LONP1, ENHO, GSK3B, MYNN, NUP214, GPS2,
LCMT2, GABARAP, CINP, LIN52, SEMA3B, TMEM179B, PGPEP1, NEU1, PKNOX1, ITPKC, DNM2, SECISBP2, FTO, RNF5, PMVK, RPS6KB2, HCRT, CAMTA1, TRIM45, USP28, COX8A, GABPA, ZHX1, SLC39A6, COX5A,
SLC37A4, NIPAL3, RNF40, SARNP, MELTF, FBXO36, DHX30, PSG1, MORF4L1, ADIPOR1, PRPF38A, TIMM22, DCTN2, GCLC, LEKR1, SEC11C, G3BP2, EEF1G, NR4A2, MED13L, VPS4B, PPP2CA, NAA20, CRKL, FBXO16,
FAR1, MXI1, HIPK1, MAFK, KAT5, NRAS, PCDHGC4, DEF8, PLK1, MMAB, HOXC10, ING4, CELSR3, GSTZ1, B2M, PPM1G, SAP30, USPL1, ATXN7L1, NEFH, NASP, FRAT1, SLC9D1, SENP5, JUND,
ACTR1A, SPOCK2, TMEM198, HOOK2, DCLK1, GAN, UBTF, NDUFA10, FEM1B, ALG12, BTBD3, OCEL1, UBE2C, SIL1, LMBR1, TAF1, TLX3, MIB2, CLK3, RSL24D1, UBR4, GTF2B, USP25, CBLB, NOVA1,
CCPG1, ZFYVE27, TMUB1, IRF2BP1, KLHL12, ELAVL2, NDUFB2, SRXN1, SON, POP4, HSPH1, CPN2, DHX8, PRR7, CABYR, UBE2G1, C1D, SUN1, MAMSTR, ABT1, MTHFR, SULT4A1, HNRNPAB, MAP2K3, ATG4A,
UMPS, SH3BP5L, PABPC1, NUP133, FBXO33, ESPL1, SLC39A7, PSKH1, TIMM44, DENND4A, SUFU, CEP164, AHCYL2, PA2G4, RALGAPA1, ATXN7L3, BTBD9, CDC37, SPRED2, SOX9, JARID2, DNAJC13, CELF6, UCHL5, KIF26B,
FBXO9, CHCHD3, FERMT2, HNRNPL, RPS14, RPS24, WDR27, CHMP2A, CNOT6, PLEKHH3, GPS1, LAPTM4A, HERC2, MAP2K1, ABCF3, RBM27, TUBD1, PAPOLA, TUBGCP6, POC1A, SLC45A1, ADNP, CITED2, SLC25A5, BTG2,
GANAB, RCC2, TBP, OS9, ZCCHC7, TBC1D23, NOL10, CDK4, FASTK, ACP2, PLCXD1, SHISA7, USP14, PRIM1, HGD, ARHGEF17, PDHB, DAZAP2, EIF4B, MPZL3, AHCYL1, RAD23A, UBR1, FASN, WNT7A,
RELB, CHD8, PUF60, UBE2O, NFKBIB, SACM1L, SETD1A, NAP1L4, OSBPL8, U2AF1, RANBP10, TMUB2, PPP2R1A, CACNG7, CCDC85C, APOB, SNX13, WDR74, ABHD2, ABCB6, KLF9, HSPA5, ING1, ATP6AP2, HNRNPR,
RCOR1, ARFGAP3, CCNL2, ELOVL5, PSMB10, RAB14, MED11, ACAD9, ATG2A, EIF2AK3, THOC6, VAMP3, SPRYD3, ABLIM2, NFYC, UBE2B, NDUFAF3, PIAS4, PAIP2, CBLL1, GPR84, NUS1P3, EGF, DUSP1, ARIH2,
PJA2, MCM5, RAB2B, ASXL1, NTHL1, PCDHB1, TMEM231, ZFC3H1, FPGT, MRPL4, ZBTB38, IPPK, LMO1, TEF, MTMR4, EIF2B4, MTF2, SNX15, FOXJ2, XPNPEP3, DCAF15, SRRD, CYB561D1, RAB4A, GALNT11,
STK40, CDH15, MAP1LC3A, ELFN2, MLF2, KCNRG, MEPCE, RBM42, CDC37L1, RASAL2, WASF2, CKAP2L, KLHL11, GOLGA3, BAZ1B, DNAJA3, RBM4, CBX5, HERPUD1, CSNK1G2, FBXO8, PEX12, DNAJB1, SMARCAD1, KCNAB2,
BMF, CDKN1A, CELF3, DARS2, TMEM108, TMEM131, RPLP2, RGS9, MRPS12, CNNM2, RNASEH2A, G3BP1, UGGT1, POLB, RRP12, ORMDL3, UQCRQ, WDR59, FAM117A, IPO7, STK11, XKR6, MYOZ1, SAR1A, TERF2,
EXOSC7, HIC2, LRRC57, SCAMP2, RNF2, NUDCD3, ATP6V1E2, SYNJ1, MAX, PACRG, YIPF2, MAPK6, CHMP4A, ADRM1, CASP8AP2, IPO9, SOAT1, TRA2B, IFT172, SLC38A10, USP1, KLHL18, APOOL, SLC35E1, SOCS3,
KLF2, ZC3H11A, PCNP, MON2, LHX2, TRAPPC9, WDR36, OTUD6B, DUSP8, ATF4, ARID3B, MOG, SYT7, MMGT1, CDK11B, PNRC1, NONO, NAP1L2, EAF2, DIS3, ARF1, ESCO1, RPRD1B, GNAI2, SREBF1,
PRDM11, DLG4, PSPH, SLC25A4, FNTB, PTPN18, TOP2B, ABCF2, SLC25A1, AMH, CDC50A, TRIB3, YTHDF1, DBP, SNAP25, STX6, KLF10, SCRT1, EID1, PTPRN, RBM7, TCOF1, MLST8, JTB, ZCRB1,
SENP3, MYL6, KLF6, MAPRE1, BDH1, AP1M1, GPX4, ZRANB1, CCT7, LYAR, ITFG2, ATP1A1, BICD2, FBXW11, THRAP3, CHD6, PDE10A, ELMO2, PCNA, PTGES3, HAUS5, PLEKHA1, WSB1, ARHGEF7, PDE6D,
ZFAND5, STAT3, KATNB1, DCAF6, EXT1, NCDN, ACO2, TOPBP1, PPM1A, ZBTB7B, USP22, DDX17, NR6A1, FBXW9, CDK5, TNRC18P2, U2AF1L4, CDR2, PLD3, CCT3, DDC, GMPPB, POLDIP2, MORN1, IFRD1,
ALDH16A1, CSNK1D, TLE4, DNAJB12, CNOT1, PPIG, HINFP, RPL13A, CYB5D2, SH2B1, MAEA, PER2, PLIN4, CRTC2, IER5L, CR2, KPNB1, TXNDC16, ERGIC2, SAP30BP, TOMM40, SNAPIN, PREB, RANBP2, TEAD1,
NUAK2, FAM185A, PRPF38B, CCDC47, CEPT1, ATG7, LCLAT1, SPOP, CDNF, SFXN3, MAPRE3, HMGXB3, CIAO1, HEXIM2, CYSLTR2, ATP6V0C, EIF1, IDH3B, TWF1, DHX40, ARPC4, DHX33, NSUN6, MRPL41, PCYT2,
LMAN2L, ARIH1, PRKD2, THAP7, PRMT1, RRP1B, DEDD2, TOR1AIP2, ANAPC10, NOM1, RPL41, DIABLO, POLA1, SART1, FAM131A, WDR33, SUPV3L1, OSBP, MCM7, MCRS1, AMIGO1, NF2, COQ10B, IWS1, FBXL18,
LANCL1, CPSF6, GOSR2, PHTF2, NAA40, LARP4, TLE1, UBE2I, YTHDF3, HMGB1, CLCN3, SAMD4B, SUMO1, PPP3R1, CCDC85B, PHAX, RAB11B, RAD51, PSMC4, FBXO34, BANP, DCTN3, MRPL2, CPD, RNF126,
LMNA, PRPF40A, TMEM101, HYOU1, CGGBP1, KDM3A, USP8, DOCK4, ID1, DVL2, ARFIP2, UBAP2, PTPN2, EPAS1, FBRS, EZR, DERL1, DNAJA4, ESYT1, SLC43A2, RPS19, FARSB, DHRS1, SRRM2, LRTOMT,
HIP1, EFR3A, UXT, RPRD1A, SLC52A1, CCL14, DDX56, ANKRD11, SERF2, ANAPC11, CLTC, CSNK2A1, CHUK, FAM174A, PDK2, THAP11, DAD1, NFKBIL1, EXOC4, ATXN7L2, CLTB, USP9X, VCP, IRF2BP2, TUBA1C,
TSPYL4, ARMC8, RPS13, FXR2, ANKRD17, PIK3C2A, ZC3H4, SEMA4B, NFYB, UQCRFS1, BRMS1, HSPE1, ENTPD6, EEF1D, SHARPIN, HNRNPA2B1, OTUB2, N4BP1, IGSF9B, NECTIN3, TBC1D15, ZMIZ1, SYT1, ZFYVE21, TNFSF13B,
SSPN, USP42, GTPBP10, CCT4, XPO4, RAPSN, ACLY, INTS9, NUMA1, TBCC, INSL3, WDR47, NR4A3, XBP1, BCL2L2, CENPO, INTS3, PLA2G6, NRIP1, XPO1, PSMD3, OTUD4, DNAJC9, GPI, TRUB1,
IP6K1, GSPT1, AP2B1, EVI5L, ARFIP1, CCDC159, SPG11, ANP32E, PCLO, MRPL14, KLHDC3, TPR, UNK, SOD1, DCPS, PSMD7, GRAMD1B, MDH1, NUCKS1, HABP4, TUSC2, HYAL2, CDK2, TUBB2A, MAML3,
ZHX2, LEPROT, MYPN, TUBB3, MED22, ESRRA, TRPC3, RAPGEF6, ARL16, RHEBP1, TXN2, FAM76A, DGAT2, MRPL47, TFB1M, RBM15, KLHL7, PRKACA, PPP2R5B, CCND3, JOSD2, TM9SF1, TOM1, FCF1, MXD4,
MON1B, ATP6V1A, SRGAP3, STT3A, CCL13, GMPR2, XAB2, GGNBP2, TMEM86A, SUGT1, WEE1, TAP1, COL16A1, IDI1, ANKZF1, AZI2, METTL1, CEBPB, TBC1D10B, HNRNPUL2, BRD3, KDELR1, TAF2, POMC, PPP2R5C,
BRD2, NUP153, KCTD7, ANKRA2, ERI3, CFL1, TFPT, BCL2L11, TBX3, PJA1, TLCD2, TSGA10, SMG7, THAP4, NGDN, MGAM, VPS37B, ODF1, ASB7, HPS5, CBX8, CCDC59, NMT1, MSH5, APPBP2,
IER2, DCP1A, LMBR1L, MIDN, TRMT61A, NFKB2, SH3GL3, ELK4, SAMD14, HAT1, LIAS, CTDP1, EIF6, PPP1R15A, TMED9, TOP1, VPS18, CDK19, NAPA, SSNA1, CEP57, RNF13, PPRC1, PCID2, TSC22D2,
ESYT2, EXD2, HSPA13, SSTR2, DCAF8, LRCH4, PDAP1, EIF2B1, USP36, NR2C2, MAGOHB, TMEM218, TPRN, MTHFD1, KDM4D, TPD52L2, FAHD1, CASC3, KREMEN1, BTAF1, IFRD2, FOSB, KIF1B, USP2, DENND4B,
RNASEH1, USP38, NCK1, CTU2, RHEBL1, SREBF2, PAN2, TMEM9B, CEP120, SMPD4, PRDM4, TOM1L2, MAML1, AKAP8L, GOLGA1, NFKBID, CREB3L2, PPP2R5D, SF3B2, GHITM, HNRNPUL1, NDUFS8, DYNC1I2, BCL2L1, TCEAL8,
TRMT2A, CALM2, SRF, TTPAL, TIAL1, FTSJ3, NF1, CNNM3, DGUOK, MAP3K3, ABCC5, MED27, TBCB, UBB, TPP1, ACOX3, ANKRD27, ERLIN2, RBM3, FBXL19, PURB, SLC22A8, TAF7, GNGT2, RFC4,
AGFG2, TMEM39A, TMEM109, FTH1, TESK1, ODF2L, KLF13, LARP7, PLEC, ETV3, STK25, TTLL13, SYVN1, NUTF2, ALKBH5, TSC22D1, DUS4L, PPP1R7, FBXW7, ILF3, COL1A1, XRCC4, RBM8A, PPP6C, OAT,
HIGD2A, CATSPER2, VAMP1, UBL3, CPNE4, CHRM4, RCE1, ZBTB37, ENPP5, EIF4A2, ID2, GTF2I, CENPK, UTP18, FDXR, TIMM50, SOS1, PAQR4, ZDHHC16, AMMECR1L, E2F3, VPS37A, LMTK2, AGBL5, EHD4,
LIX1, CCNI, MLXIP, BBX, DPEP1, USP19, CCDC90B, RERE, CHKB, DOLPP1, ARID4A, DUSP3, CSDE1, LRRC14, MSI2, MMS19, TTBK2, PIP4K2B, TTC1, KRTCAP2, NACAD, DDX27, HUWE1, CLEC16A, CNPY3,
GAS1, ZC3H3, CHPF, RPE, TAF11, PCBP1, PCYOX1L, HMG20A, UBE2N, CSPP1, ADAMTS17, ATAD2, KHSRP, MYH10, LTA4H, FAM168A, CDK5R2, ZFR2, CNTN4, NUP98, POFUT4, CDK10, ACSS2, SMARCAL1, TBC1D22B,
CREM, MECR, MAPKAPK5, TMX2, DCAF7, C9, TMEM120B, TCF25, PWWP2A, DDIT3, RHOA, HECA, BIN1, RNF31, GLE1, RIC8B, ANKRD34A, CREB1, RBM39, APH1A, CHMP1B, CD46, OSBPL2, HNRNPA3, ATM,
ATRX, GGPS1, ZFYVE1, CALM1, ZBTB11, NFE2L1, RSF1, KCNC3, GTF3C4, ADCK5, ATF6B, VCL, RNH1, PTMA, CAMK2D, ANKHD1, SMARCD2, POLL, LDHA, MAZ, FBXL20, RNF7, LNPEP, KIF18A, STT3B,
TROAP, PPIL4, BEGAIN, INSIG1, RCCD1, TARBP2, LUC7L, GSTCD, PSD2, VEZT, WDR53, ME2, GDE1, ATG5, YY1, OPA1, MYD88, ZDHHC5, E4F1, CDKAL1, TNRC6B, PANK1, MEF2D, TSPYL2, CCNF,
ELMOD2, NDUFV1, SYNCRIP, MCTS1, CHD2, YWHAG, PDE4B, CTTNBP2NL, RBM22, DPH3, RAB5B, BECN1, IRAK1BP1, YWHAZ, DNAJB6, GNAI3, AXIN2, PRKAG1, UBR2, DDX28, SHC1, BIN3, PRPF6, MED6, ACTR1B,
SLC41A1, MEIS1, NPM1, ADPGK, TBC1D22A, KPNA3, PTMS, UBN2, NICN1, ACTL6A, GNPDA1, MEN1, CCDC81, WDR4, CIC, CYB561D2, RHBDD3, XPNPEP1, PDE4A, WHR1, MYOD1, EPN1, KDM5B, CAMK2N2, TPP2,
CSRNP1, RPP14, EIF4ENIF1, TUBA1A, CHCHD1, SLC25A3, TLN1, OBSL1, ASF1B, OGFR, TLE3, INTS6, FKBPL, TRIM41, ATF2, DUSP6, RRM1, RAB5A, TAX1BP3, MRPL12, BRPF1, TUBE1, PHF23, PPP2R5E, ACTR3B,
NCLN, NRN1, ZC3H10, AKIRIN1, CD2BP2, AFTPH, SAFB2, INPP5A, UBE2M, ADAMTS1, PPP4C, AGPAT4, DDR2, DNAJA1, DNAJB2, SIK1, POM121, PRICKLE4, CHERP, INTS5, MAP3K7, ARL4A, MRPL24, RANBP6, SLC25A37,
SORL1, FKBP2, ISCU, ETNK2, SIK3, CD180, ATP9B, MAPRE2, ARL13B, IFT140, SPAG4, PFN3, GATAD2A, GCH1, PAFAH1B1, TRAK2, ELL2, PRMT5, MRPL49, ATXN1L, TRIM39, TRAF2, ISL1, SNRNP70, ATP6V0B,
EXO1, ATL2, TSHZ2, NR2C1, RAB40C, YIF1A, MMP14, CNGB1, DDX49, BRCA1, MDN1, SMARCA5, MARK3, OSBPL3, FUBP3, RANGAP1, JUN, ZFAND6, PPFIA3, SPTLC1, EDEM3, MAGI3, IFT122, MANF, PDE8A,
RBM18, MVD, MAPK7, EIF4A1, AZIN1, NCAPH2, SLC20A1, CIRBP, TYSND1, TXNL4B, DAXX, TNKS, NEFM, PITPNA, KDM6A, DUSP23, CHID1, PTEN, MBD6, BBS9, FAM53C, CHAC1, PIM1, ZFP36L2, PLEKHJ1,
NR5A1, MOAP1, UBAP1, SASS6, RPL13, WDR43, EMD, MAFF, RNF4, HIRIP3, WDR3, MAP3K11, FOSL2, COQ7, PHF20, PPM1N, DNAJB9, LCMT1, TSLIG3A, CHMP7, CDCA2, HK2, MBNL2, HEMK2, SNX16,
CXXC1, ZFAND2B, GGA1, NOC4L, ADAM11, KLF4, RNF214, ZFP91, BYSL, PLK2, PPP1R10, DYRK1B, RBM6, EIF4E, SPCS2, FNBP4, SLC25A25, TAF4B, RRBP1, KIF7, CANX, RABL3, SF3B3, HMGCR, SCAI,
NEK1, MLEC, DYNLRB1, PER1, M6PR, IKBKB, SNF8, CDC42, RBBP6, E2F1, AP1G1, PWP1, GLA, TOR1B, FBXO11, DDB1, SGTA, DNM3, TCERG1, RPUSD2, ZSWIM1, GABARAPL2, CLPB, SMAD7, RING1,
ADAR, SKIL, HSPBP1, CCDC92, MORN4, PI4K2A, HSP90AB1, PEF1, LRRC8A, IGBP1, NUBPL, TBC1D10A, IVNS1ABP, OSBPL11, SESN3, TRIB1, ECEL1, HTT, FAM135A, FOXRED1, HOMER1, ZDHHC12, DDX50, ARPP19, BIRC6,
EIF3B, AAAS, SMPD3, PTP4A1, UBFD1, EIF5A, SNAPC1, DCUN1D3, SPP2, CAND1, CDC27, SLC39A9, WDHD1, ENSA, CHKA, PUS10, DDIT4, PRSS8, HDAC5, RNF39, RAB33B, ZSCAN22, TAF10, EPM2AIP1, CDCA5,
SLC35B1, AMBRA1, KLHDC10, DRC10, NUP160, ATG12, SERTAD2, SUZ12, CTNND1, LMBRD1, MAP3K13, HS3ST3B1, UBN1, R3HDM1, PCF11, MPPED2, GLS, BRMS1L, ZBTB3, VGF, ISCA1, PAK1IP1, ZMAT3, KLC2, NUCB2,
CCNH, PSMA5, FOXO3, GNA14, ELF2, FDFT1, EIF4G2, MEX3A, MARK2, RAB30, PAPSS2, AURKA, PGK1, RNFT2, PCNT, UBP1, RC3H2, CRY1, CCDC9, AKAP11, FMNL3, KIF2C, RABGAP1, NUDT14, VAV3,
CCDC32, PURA, RPL26, ERF, LRIG2, IFT52, SIPA1L3, BUB3, TMEM11, GTF2A1, TMEM183A, ACTB, RPS3, SHOC2, POLR3D, ATL3, PIK3R4, GPAM, CTCF, WBP2, CHEK1, SP4, SDF2, PSMB2, ARHGAP26,
KDM4A, HNRNPC, EIF4A3, HNRNPK, TAOK2, PRKACB, ZSWIM7, TRAF4, GOLIM4, TMEM208, USE1, LSM2, DCAKD, B3GALNT2, RFX5, EFNB2, LANCL2, NOP14, ZBTB22, OTUB1, CNOT4, AACS, RBX1, SLC39A13, CALCOCO1,
CYB5R4, PARD6A, PPARA, RBL1, USP53, ZWILCH, ANAPC13, FMC1, PAIP2B, TNK2, MINK1, SLAIN1, RPL34, ACTN1, OTUD5, PPM1B, ARAP1, THOC1, KDM2A, CRYZL1, BCAS3, KLC1, PDCD7, PIK3C3, DNAJC27,
RAB3C, DNAAF19, ING3, MBIP, DNTTIP1, ATG9B, MKLN1, VPS72, NFIL3, SOX12, RBM14, NR1D1, TSPAN18, ZER1, HDAC4, LCORL, ARHGAP1, N4BP2L2, HNRNPH1, FILIP1L, SLC25A16, PREPL, TINF2, UBE2Q1, YTHDC2,
RAB3GAP1, REEP2, TOP3A, PARVA, GALK2, CSNK1A1, DTD1, SSBP2, REL, GABPB1, STX18, TBX20, CDADC1, PTPN23, EN1, LETM2, CRK, WDR6, HIC1, PLRG1, TMEM115, DDX19B, PSMC3, TIPRL, GSE1,
TMEM147, RAP2A, ARFGEF2, JUNB, CDC14B, NUP155, CCDC25, RBM15B, PIM3, PGRMC2, GPSM3, NFX1, PPIB, PICK1, GTPBP2, MOCS3, SGIP1, PANK3, TSSC4, PCBP2, AKT2, CALR, CDV3, TTLL5, NPHP1,
ZBTB20, PPP2R5A, NXF1, KDM5A, GSK3A, GRK6, ATG2B, SLC22A17, SORT1, MRPL28, FCHSD1, YIPF4, MPHOSPH9, TRAF7, MACROD2, ATG16L1, RUNDC3A, ASPHD1, INVS, SPHK2, NUDT19, GAPDH, TRA2A, BAHCC1, LNX2,
NANOS3, MYH9, B4GALT3, HMGN3, ATP6V0A1, STK16, RPS6KA5, UBAC1, EGLN3, PDE4DIP, FOXN3, CDCA4, TPM3, FGF7, GOLPH3, THUMPD1, MEF2A, NUDT18, NCOA2, SETD5, COPS8, GOT1, PACRGL, PRCC, PSAT1,
PRKAB2, XIRP1, C2CD3, TUT1, ELL, TXNRD1, ZMYND8, TSPAN31, ACBD4, SPAG9, CCNT1, CLDND1, DCTN4, CD74, BET1, GMPPA, BOK, MRPL48, WARS2, CDK8, JOSD1, KLHDC4, ASCC3, PIK3R3, PRCP,
SEC23IP, ULK2, TBCCD1, GPHN, BOD1, FAM53A, ACKR2, SENP1, ASCL1, DCUN1D5, TUFM, RFX3, NDUFS7, PIGG, KDM2B, CDIPT, TRMT6, KTN1, MEX3B, INO80, VIM, STRN, GUK1, MLLT11, NR4A1,
CNOT3, VCPIP1, FLAD1, RPL24, KDM4B, FDPS, UBA52, DHX36, AAMP, RSAD1, TMEM59, AKTIP, CBR4, ZBTB8B, CALU, REXO2, RRP1, KLHL15, ING2, HSPA8, RPN2, RALBP1, AFF4, NCOR2, NR1D2,
CPEB4, BTG1, PHLPP1, P4HB, FAM78B, TRPC4AP, RHOF, VAPA, RSRC1, FAF2, CNOT10, KDM6B, DCAF11, NDUFA7, PHF12, POLR2A, ATF3, MAN1B1, ZFAND2A, UVRAG, ZDHHC9, HOXC8, ATRIP, RPS27, RAB8B,
EEF1A1, HCRTR1, GPBP1, RAB4B, DGAT1, WDR12, GRN, LRRC59, CCNYL1, PNPLA3, DCTPP1, SEMA6A, RHOB, XRCC6, HES1, TM9SF2, FIZ1, GRHL1, FOS, MATR3, PSEN1, SERTAD1, CLIC6, RALGAPB, SNRPA,
PPT2, ARFGAP2, GTPBP1, GTF3C1, TTC14, SLC3A2, WRNIP1, TXNL1, PPP1R3F, NRXN2, WASF1, CKAP5, CUTA, KLF5, NDUFB3, CCNT2, TGFBRAP1, CBX4, CAMTA2, TBL3, PSME3, SIDT2, RNF141, CCT6B, TYW1,
SLC25A13, CAPG, GBF1, SP2, GLOD4, RAB8A, MFN2, PCYT1A, PGK2, PPM1D, TOB1, CDCA8, SEC24A, OGDH, SERTAD3, EIF2S2, NUBP2, NCBP2, STIP1, SND1, PTPN4, SYT4, SLC25A42, PGAP3, ZCCHC2,
MORF4L2, TSC22D3, ARHGAP19, CLSTN3, CCDC86, DGCR6, SOX4, EPHB3, PNPO, SPRED1, PRPF19, BNIP3L, TRPM7, TRIM26, ZNFX1, DDX52, SMU1, EIF2B2, RAB21, LMAN2, KCNN3, GNB2, DYRK1A, RIMBP3, SEL1L,
NECAP1, SPNS1, SLC25A28, SEC23B, VDAC1, USP5, GRWD1, SIN3A, MYH2, HAND2, TXNDC11, ENY2, ETF1, IMPDH1, METTL14, ZBTB43, B3GNT9, WIZ, EXOC5, RHOQ, FRMD5, NR1H2, UBE4A, SPTY2D1, UBQLN1,
ANP32A, SLC25A33, USP16, RAB5C, HEXIM1, TNPO2, L3MBTL2, DDX31, HMBS, ORAI3, MMACHC, SLC30A5, DDX23, ZBTB5, CEP55, LENG9, CCNK, GTF2F1, RSBN1, ZBTB7A, TOB2, ADNP2, YWHAQ, TXNIP, FAF1,
PSMD11, KIF5C, SRRM4, RALGPS1, SSR4, YIF1B, MED31, SEM1, ANKRD9, TM9SF4, PIN1, TUBGCP3, RBPJ, PTRH1, SPTLC2, HBP1, RCL1, WDR26, NDUFS3, BRAF, PARD6B, NFATC2IP, CCDC134, NUFIP2, WDR90,
CWF19L1, SEC22A, TUBA4A, KIF3C, NOP58, CYTH2, DDA1, AP2M1, PPP1R11, CARM1, USP32, FZD2, MDC1, ANKRD13C, EPS15, USF1, SPAG7, DERL2, SEC16A, RNF44, HS1BP3, SIAH2, WDR48, NUDT21, APTX,
CSDC2, LEMD3, PCDHGC3, ATXN2L, CEBPG, MXD1, TMEM33, RAB11FIP3, ID3, NPC1, SSU72, STAMBP, RFX1, ZFR, TMEM175, XRN2, JMJD1C, SHF, STARD4, LSG1, TMEM203, VKORC1L1, DUSP7, RBM4B, PSTPIP2

Gene set: CREB1-23762244-HIPPOCAMPUS-RAT
Study: PMID:23762244
